Organism: Candida albicans SC5314
Source: Candida Genome Database phenotype annotations

Genes whose perturbation gives this phenotype (5):
- CEK1 (mitogen-activated serine/threonine-protein kinase): null, homozygous diploid, classical genetics, alpha factor, reduced aggregation of white-phase cells PMID:18162580
- CEK2 (Cek2p): null, homozygous diploid, classical genetics, alpha factor, reduced aggregation of white-phase cells PMID:18162580
- STE4 (G protein subunit beta): null, homozygous diploid, classical genetics, alpha factor, mating projection not formed PMID:18658257; null, homozygous diploid, classical genetics, alpha factor, reduced aggregation of white-phase cells PMID:18162580
- STE2 (alpha-factor pheromone receptor): null, homozygous diploid, classical genetics, alpha factor, reduced aggregation of white-phase cells PMID:18162580
- CAG1 (guanine nucleotide-binding protein subunit alpha): null, homozygous diploid, classical genetics, alpha factor, mating projection not formed PMID:18658257

Phenotype: pheromone sensitivity: decreased
Sensitivity to mating pheromones produced by cells of the opposite mating type.
